Organism: Aspergillus nidulans FGSC A4
Source: Gene Ontology annotations
Aspect: molecular function
Evidence codes: IBA biological aspect of ancestor; IEA electronic annotation

Genes annotated directly (5):
- ANIA_01953 (actin-related protein ArpA): contributes to, IBA
- ANIA_02247 (uncharacterized protein): contributes to, IBA
- ANIA_02756 (protein slaB): enables, IBA
- ANIA_03589 (dynactin subunit 2): contributes to, IBA
- ANIA_04963 (formin-binding protein HOF1): enables, IEA

GO term: cytoskeletal protein-membrane anchor activity
The binding activity of a molecule that brings together a cytoskeletal protein or protein complex and a plasma membrane lipid or membrane-associated protein, in order to maintain the localization of the cytoskeleton at a specific cortical membrane location.
Identifier: GO:0106006
Synonyms: cytoskeletal protein to membrane recruiting activity
Parent terms: is a cytoskeletal adaptor activity; is a protein-membrane adaptor activity
